Organism: Candida tropicalis MYA-3404
Source: Gene Ontology annotations
Aspect: molecular function
Evidence codes: IEA electronic annotation

Genes annotated directly: enables, IEA (7):
- MGM101 (Mgm101p)
- DLH1 (recombinase)
- CTRG_02571 (metalloendopeptidase)
- RFA2 (Rfa2p)
- RAD2 (ssDNA endodeoxyribonuclease)
- RIM1 (Rim1p)
- PIF1 (DNA helicase)

GO term: single-stranded DNA binding
Binding to single-stranded DNA.
Identifier: GO:0003697
Synonyms: ssDNA binding
Parent terms: is a DNA binding
Child terms with annotated genes: sequence-specific single stranded DNA binding (1)
